GO term: cerebellar granule cell precursor tangential migration
Species: Bos taurus
Database: Gene Ontology annotations
Description: The early migration of granule cell precursors in which cells move orthogonal to the direction of radial migration and ultimately cover the superficial zone of the cerebellar primordium.
Identifier: GO:0021935
Parent terms: is a hindbrain tangential cell migration
Aspect: biological process
Evidence codes: IEA electronic annotation

Genes annotated directly (1):
- TTBK2 (tau tubulin kinase 2): involved in, IEA
